Organism: Caenorhabditis elegans
Source: WormEnrichr library Coexpression Predicted GO Molecular Function 2018
Set type: genes predicted for the term from their co-expression with genes already linked to it

Genes (152):
aat-5, abts-3, acl-12, acl-7, aex-6, amt-3, arrd-17, asah-1, asah-2, asm-2, asm-3, asp-12, asp-14, asp-17, asp-3, asp-5, asp-6, avr-15, bcmo-2, best-5, C25G4.2, C38C3.4, C46G7.1, cal-2, cal-4,
camt-1, ceeh-2, cest-13, cest-26, cex-2, cha-1, ckr-2, clp-4, cpna-4, cpr-1, cpr-9, ctsa-1.2, cyp-33C7, cyp-33C9, cyp-34A10, cyp-34A5, cyp-34A9, D2030.2, daf-37, dkf-2, dop-2, dop-5, ech-7, egl-21, endu-1,
endu-2, F09C8.1, F21D12.3, F35C8.5, fard-1, fat-2, fat-3, fat-4, fat-5, fat-6, fbxl-1, fil-1, flp-18, flp-7, flp-9, ftn-1, fut-1, gba-1, gba-4, gem-1, glc-1, glna-2, gnrr-4, gpa-3, hmit-1.3,
ida-1, K12H4.7, kcc-2, kcnl-1, kcnl-3, kcnl-4, kgb-2, klo-2, klu-2, lgc-56, lgmn-1, lin-18, lipl-1, lipl-2, lipl-5, marc-5, mgl-2, mgl-3, ncx-4, nlp-40, nnt-1, npr-16, npr-27, npr-28, npr-3,
nuc-1, odr-10, pbo-4, pdfr-1, pgp-11, pkc-2, pmt-1, pvf-1, R09F10.1, rab-39, saeg-1, sbt-1, scd-2, scrm-1, seb-3, ser-4, slcf-1, slo-2, sma-10, smf-3, snt-2, snt-4, snt-5, snt-7, sod-4,
spp-1, spp-5, sulp-7, swt-1, tat-4, tba-7, tbc-8, trk-1, twk-5, twk-7, tyra-3, ubc-8, upb-1, Y18D10A.23, Y32F6A.5, Y40H7A.10, Y43C5A.3, Y47G6A.5, Y4C6B.2, Y51B9A.9, Y59C2A.1, Y65B4BR.1, Y73B6BL.37, ZC266.1, ZK1290.5,
ZK550.6, ztf-17

Set: phosphoric diester hydrolase activity (GO:0008081)
